Organism: Homo sapiens
Source: Harmonizome dataset COMPARTMENTS Curated Protein Localization Evidence Scores
Set type: cellular component
Association: protein-cellular component associations by integrating evidence from manual literature curation
Measurement: association by literature curation

Genes (100):
HSP90B1, CDC42, RAP2A, PKP4, ALKBH4, SCCPDH, JTB, RACGAP1, KEAP1, SEPTIN1, SIRT2, MITD1, BIRC5, ZFYVE26, KIF23, PLK1, HEPACAM2, PKN1, PKN2, CTDP1, KATNA1, BIRC6, ECT2, DNM2, VPS4A,
PPP1CC, DDX11, ARL8B, ARL8A, IQGAP1, HSPA5, SLC2A1, SEPTIN12, KIF13A, DDX11L8, MYH10, CDK1, PITPNM1, GNAI2, GNAI3, GNAI1, PIK3C3, MAK, RAB11FIP3, RAB11FIP4, ANXA11, USP8, AURKA, GEM, ARL2BP,
RACK1, KLHL9, CLIC4, MPLKIP, AURKB, AURKC, TTC19, NOAZFP, CDCA8, CHMP4A, CHMP4B, CHMP4C, MAP10, GDI1, SPART, ERH, ARL3, KIF4A, CEP55, ANXA2, VPS37B, RALA, CEP44, RALB, CENPF,
CENPE, SSH1, SPAG5, C6orf89, MTCL1, PIN1, CTNND1, ZFYVE19, ANKRD54, TOPORS, TEX14, OR2A4, RCC2, MAPRE3, PSRC1, TXNDC9, KATNB1, TTC28, NEK2, ASPM, SPAST, LZTS2, PTCH1, KIF3B, INCENP

Gene list: midbody
A thin cytoplasmic bridge formed between daughter cells at the end of cytokinesis. The midbody forms where the contractile ring constricts, and may persist for some time before finally breaking to complete cytokinesis. (Gene Ontology, GO_0030496)
